microRNA set: positive regulation of phosphatase activity (GO:0010922)
Species: Homo sapiens
Database: miEAA, GO Annotations indirect mature

microRNAs (113):
- hsa-miR-106a-5p
- hsa-miR-106b-3p
- hsa-miR-106b-5p
- hsa-miR-124-3p
- hsa-miR-126-3p
- hsa-miR-1277-5p
- hsa-miR-130b-3p
- hsa-miR-1323
- hsa-miR-135a-5p
- hsa-miR-142-3p
- hsa-miR-144-5p
- hsa-miR-145-5p
- hsa-miR-1468-3p
- hsa-miR-146a-5p
- hsa-miR-148a-3p
- hsa-miR-148b-3p
- hsa-miR-150-5p
- hsa-miR-17-5p
- hsa-miR-186-3p
- hsa-miR-190a-3p
- hsa-miR-192-5p
- hsa-miR-20a-5p
- hsa-miR-20b-5p
- hsa-miR-21-5p
- hsa-miR-212-5p
- hsa-miR-215-5p
- hsa-miR-26b-5p
- hsa-miR-300
- hsa-miR-302a-3p
- hsa-miR-302b-3p
- hsa-miR-302c-3p
- hsa-miR-302d-3p
- hsa-miR-302e
- hsa-miR-3065-5p
- hsa-miR-3153
- hsa-miR-335-5p
- hsa-miR-340-5p
- hsa-miR-342-5p
- hsa-miR-34a-5p
- hsa-miR-3529-3p
- hsa-miR-3609
- hsa-miR-3674
- hsa-miR-3688-3p
- hsa-miR-372-3p
- hsa-miR-373-3p
- hsa-miR-374a-3p
- hsa-miR-3924
- hsa-miR-4263
- hsa-miR-433-3p
- hsa-miR-4453
- hsa-miR-4454
- hsa-miR-4463
- hsa-miR-4502
- hsa-miR-450a-1-3p
- hsa-miR-4538
- hsa-miR-4651
- hsa-miR-4662a-5p
- hsa-miR-4664-5p
- hsa-miR-4731-5p
- hsa-miR-4753-5p
- hsa-miR-4757-5p
- hsa-miR-4799-5p
- hsa-miR-495-3p
- hsa-miR-5011-5p
- hsa-miR-505-3p
- hsa-miR-506-3p
- hsa-miR-5089-5p
- hsa-miR-5093
- hsa-miR-512-3p
- hsa-miR-519d-3p
- hsa-miR-520a-3p
- hsa-miR-520b-3p
- hsa-miR-520c-3p
- hsa-miR-520d-3p
- hsa-miR-520e-3p
- hsa-miR-520g-3p
- hsa-miR-520h
- hsa-miR-526b-3p
- hsa-miR-548ah-5p
- hsa-miR-548aj-5p
- hsa-miR-548aw
- hsa-miR-548f-5p
- hsa-miR-548g-5p
- hsa-miR-548o-3p
- hsa-miR-548x-5p
- hsa-miR-552-5p
- hsa-miR-5582-3p
- hsa-miR-5589-5p
- hsa-miR-5688
- hsa-miR-576-5p
- hsa-miR-584-3p
- hsa-miR-584-5p
- hsa-miR-608
- hsa-miR-619-5p
- hsa-miR-6506-5p
- hsa-miR-6507-5p
- hsa-miR-6733-5p
- hsa-miR-6737-5p
- hsa-miR-6739-5p
- hsa-miR-6744-3p
- hsa-miR-6747-5p
- hsa-miR-6756-5p
- hsa-miR-6766-5p
- hsa-miR-6768-3p
- hsa-miR-6790-3p
- hsa-miR-6812-5p
- hsa-miR-6819-5p
- hsa-miR-6821-3p
- hsa-miR-6878-3p
- hsa-miR-7-1-3p
- hsa-miR-7-2-3p
- hsa-miR-7155-5p
- hsa-miR-93-5p
